cholesterol transfer activity
Xenopus tropicalis, Gene Ontology annotations

Removes cholesterol from a membrane or a monolayer lipid particle, transports it through the aqueous phase while protected in a hydrophobic pocket, and brings it to an acceptor membrane or lipid particle.

Identifier: GO:0120020
Synonyms: cholesterol carrier activity
Parent terms: is a sterol transfer activity
Aspect: molecular function
Evidence codes: IBA biological aspect of ancestor; IEA electronic annotation

Genes annotated directly (2):
- abcg8 (ATP binding cassette subfamily G member 8): contributes to, IBA
- abcg5 (ATP binding cassette subfamily G member 5): contributes to, IBA

Genes annotated directly: enables, IEA (4):
- cetp (cholesteryl ester transfer protein)
- star (steroidogenic acute regulatory protein)
- LOC116412463 (steroidogenic acute regulatory protein-like)
- stard3 (StAR related lipid transfer domain containing 3)

Genes annotated directly: enables, IBA (11):
apoa5, LOC101733674, gramd1c, gramd1a, apoe, apoa1, gramd1b, apoa4, stard5, apob, stard4
